URAVL
Caenorhabditis elegans, Alliance of Genome Resources curated wild-type expression

Ring motor neuron

Identifier: WBbt:0004935
Parent terms: is a URA; is a head neuron; part of anterior ganglion (post)

Genes expressed here (40):
- flp-32 (FMRF-Like Peptide): (Nematoda Life Stage, in situ reporter) PMID:33378642
- frpr-18 (FMRFamide peptide receptor frpr-18): (Nematoda Life Stage, in situ reporter) PMID:27585848
- ceh-88 (Homeobox domain-containing protein): (L4 larva Ce, in situ reporter) PMID:32814896
- acr-5 (Acetylcholine receptor subunit alpha-type acr-5): (Nematoda Life Stage, in situ reporter) PMID:33378642
- ceh-41 (Homeobox domain-containing protein): (L4 larva Ce, in situ reporter) PMID:32814896
- nlg-1 (Carboxylesterase type B domain-containing protein;Neuroligin-1): (Nematoda Life Stage, in situ reporter) PMID:20083577; (Nematoda Life Stage, in situ reporter) PMID:21611156
- flp-21 (GLGPRPLRF-amide): (Nematoda Life Stage, in situ reporter) PMID:14555955; (Nematoda Life Stage, in situ reporter) PMID:15236235; 1 more
- ceh-89 (Homeodomain-only protein): (L4 larva Ce, expression assay) PMID:32814896
- ceh-31 (Homeobox protein ceh-31): (L4 larva Ce, in situ reporter) PMID:32814896
- srh-15 (Serpentine Receptor, class H): (Nematoda Life Stage, in situ reporter) PMID:33378642
- ceh-82 (Homeobox domain-containing protein): (L4 larva Ce, in situ reporter) PMID:32814896
- lim-7 (LIM/homeobox protein lim-7): (Nematoda Life Stage, in situ reporter) PMID:19116151
- sox-2 (HMG box domain-containing protein;Transcription factor sox-2): (Nematoda Life Stage, in situ reporter) PMID:26341465; (Nematoda Life Stage, RNA in situ) PMID:26153233
- ceh-48 (One cut domain family member): (L4 larva Ce, in situ reporter) PMID:32814896
- dop-6 (G-protein coupled receptors family 1 profile domain-containing protein): (Nematoda Life Stage, in situ reporter) PMID:33378642; (Nematoda Life Stage, in situ reporter) PMID:27984591
- ceh-39 (Homeobox protein ceh-39): (L4 larva Ce, in situ reporter) PMID:32814896
- unc-86 (Transcription factor unc-86): (L4 larva Ce, expression assay) PMID:32814896; (Nematoda Life Stage, in situ reporter) PMID:33378642; 1 more
- ceh-44 (Homeobox protein cut-like ceh-44): (L4 larva Ce, expression assay) PMID:32814896
- ceh-38 (Homeobox protein ceh-38;One cut domain family member): (L4 larva Ce, in situ reporter) PMID:32814896
- ceh-58 (Homeobox domain-containing protein): (L4 larva Ce, expression assay) PMID:32814896
- unc-17 (Vesicular acetylcholine transporter unc-17): (Nematoda Life Stage, in situ reporter) PMID:26705699; (Nematoda Life Stage, in situ reporter) PMID:33378642
- acr-2 (Acetylcholine receptor subunit beta-type acr-2): (Nematoda Life Stage, in situ reporter) PMID:33378642
- ace-4 (Carboxylic ester hydrolase): (Nematoda Life Stage, in situ reporter) PMID:26705699
- ace-3 (Carboxylic ester hydrolase): (Nematoda Life Stage, in situ reporter) PMID:26705699
- ceh-74 (Homeobox domain-containing protein): (L4 larva Ce, in situ reporter) PMID:32814896
- cho-1 (High-affinity choline transporter 1): (Nematoda Life Stage, in situ reporter) PMID:26705699
- flp-22 (SPSAKWMRF-amide 3): (Nematoda Life Stage, in situ reporter) PMID:15236235
- unc-7 (Innexin;Innexin unc-7): (Nematoda Life Stage, in situ reporter) PMID:19621339
- lin-41 (Protein lin-41): (Nematoda Life Stage, expression assay) PMID:35622497
- ceh-30 (Homeobox protein ceh-30): (L4 larva Ce, in situ reporter) PMID:32814896
- ocr-2 (Ion transport domain-containing protein): (Nematoda Life Stage, in situ reporter) PMID:33378642
- glr-8 (Ionotropic glutamate receptor L-glutamate and glycine-binding domain-containing protein): (Nematoda Life Stage, in situ reporter) PMID:33378642
- unc-9 (Innexin;Innexin unc-9): (Nematoda Life Stage, in situ reporter) PMID:19621339
- exc-7 (RRM domain-containing protein): (newly molted young adult hermaphrodite Ce, expression assay) PMID:32550450
- daf-9 (3-ketosteroid oxygenase;Cytochrome P450): (Nematoda Life Stage, in situ reporter) PMID:11740945; (Nematoda Life Stage, in situ reporter) PMID:11782415
- glr-4 (GLutamate Receptor family (AMPA)): (Nematoda Life Stage, in situ reporter) PMID:11222641; (Nematoda Life Stage, in situ reporter) PMID:33378642
- ceh-100 (Homeobox domain-containing protein): (L4 larva Ce, expression assay) PMID:32814896
- lgc-38 (Gamma-aminobutyric acid receptor subunit beta): (Nematoda Life Stage, in situ reporter) PMID:27740909
- glr-5 (GLutamate Receptor family (AMPA)): (Nematoda Life Stage, in situ reporter) PMID:11222641
- ceh-21 (Homeobox protein ceh-21): (L4 larva Ce, in situ reporter) PMID:32814896
